Phenotype: mitochondrial nucleoid enlarged
Species: Schizosaccharomyces pombe
Database: PomBase single-locus phenotype annotations
Description: A physical cellular phenotype observed in the vegetative growth phase of the life cycle in which the mitochondrial nucleoid is larger than normal.
Identifier: FYPO:0000057
Synonyms: mitochondrial nucleoid enlarged during vegetative growth
Parent terms: is a abnormal subcellular component during vegetative growth

Genes whose perturbation gives this phenotype (1):
- dnm1 (dynamin-related GTPase Dnm1): dnm1delta (deletion, microscopy) PMID:19373772
